# KLF5 25053715 CHIPSEQ YYC3 HUMAN

Organism: Homo sapiens
Source: ChEA3, literature ChIP-seq library
Content: genes bound by the factor in one published ChIP-seq study

Putative targets (1810):
A1BG-AS1, AADAT, ABCA12, ABCA13, ABCA15P, ABCA4, ABCB10, ABCC1, ABCC3, ABCC5, ABHD11, ABI3BP, ABO, ABTB1, ACER3, ACOT11, ACOT7, ACOX3, ACP6, ACSS2, ACTB, ACTN1, ACTR10, ACTR3BP2, ADAM15,
ADAM22, ADAM28, ADAMTS19, ADAMTS20, ADAMTS3, ADAMTSL4, ADARB1, ADCY2, ADCY9, ADCYAP1R1, ADRB2, ADRM1, AFAP1, AGAP1, AGAP11, AGPAT2, AGR3, AGRN, AGTPBP1, AHNAK, AJUBA, AKR1B1, AKR1C1, AKR7A3, ALDH1L2,
ALDH3A1, ALDH5A1, ALDH6A1, ALDH8A1, ALG9, ALK, AMPH, ANKRD26P1, ANKRD30A, ANKRD7, ANKS6, ANLN, ANO1, ANO2, ANP32B, ANXA1, ANXA10, ANXA2, ANXA4, AOC1, AP4B1, AP5Z1, APOBEC3A, APOL1, APOL3,
APPL2, ARF1, ARHGAP21, ARHGAP23, ARHGAP27, ARHGAP35, ARHGAP42, ARHGAP5, ARHGEF1, ARHGEF11, ARHGEF16, ARHGEF18, ARHGEF19, ARID3A, ARL4A, ARL5B, ARL6IP6, ARMC5, ARPP21, ASAP2, ASCL1, ASCL4, ASIC2, ASPG, ASPH,
ATAD2, ATG16L1, ATG16L2, ATOSB, ATP1A1, ATP1B2, ATP2B2, ATP2B4, ATP4A, ATP6V1F, ATXN10, ATXN7, AUH, AVPI1, AXIN2, AZIN1, B3GALNT2, B3GAT1, B3GNT3, B3GNT7, BAIAP2, BARX2, BASP1, BBS9, BBX,
BCAS4, BCAT2, BCL10, BCL2L1, BCL2L11, BCL2L14, BCL3, BCL6, BCOR, BEND6, BFSP2, BHLHE40, BICDL1, BIN1, BIRC3, BMAL1, BMP2, BMPR2, BOC, BORCS5, BPNT2, BPTF, BRD2, BRD7P3, BRI3,
BRMS1L, BRPF1, BTBD10, BTBD16, BTBD9, BTRC, BZW1P2, C4BPA, C5orf63, CA13, CABYR, CACNA1E, CACNA2D4, CACNG2, CACNG4, CACYBP, CADM2, CALM1, CALM3, CALN1, CAMK2N1, CAMSAP1, CANT1, CAPN15, CAPN5,
CAPN7, CAPS2, CAPZB, CARHSP1, CARTPT, CASP8, CASP9, CAST, CATSPERG, CAVIN4, CBLC, CBLN4, CBX3, CBX4, CCDC112, CCDC140, CCDC141, CCDC47, CCDC82, CCDC9, CCK, CCN6, CCNK, CCNL1, CCNY,
CCR1, CD300LF, CD300LG, CD46, CD47, CD55, CD82, CD83, CD9, CDC14C, CDC16, CDC20, CDC42, CDC42BPA, CDC42BPB, CDCA7L, CDH1, CDH10, CDH17, CDH18, CDH5, CDK11A, CDK14, CDK19, CDK2AP2,
CDK5R1, CDK5RAP3, CDKN1A, CDKN3, CDR2L, CDRT7, CEACAM16, CEACAM6, CEBPD, CELSR1, CELSR3, CENPH, CEP112, CEP250, CEP83, CERS5, CERS6, CERT1, CFAP100, CFD, CFL1, CGB7, CHAC1, CHAC2, CHCHD6,
CHD1, CHD2, CHD7, CHMP3, CHORDC1, CHP1, CHRAC1, CHST7, CIRBP, CITED2, CIZ1, CKAP2L, CLASP2, CLDN16, CLDN18, CLDN19, CLDN7, CLDND1, CLDND2, CLEC14A, CLEC16A, CLEC18B, CLIP2, CLK1, CLN5,
CLPTM1, CLUH, CLXN, CMKLR1, CNBD1, CNDP2, CNN2, CNOT10, CNOT12, CNP, CNTN4, COL10A1, COL12A1, COL1A2, COL4A1, COL4A4, COL8A2, COL9A1, COLGALT1, COMMD2, COQ2, COQ8B, CORIN, CORO1C, COX20,
COX5A, COX7A2L, CPA6, CPB1, CPEB4, CPNE8, CPOX, CPPED1, CPT1A, CRADD, CRCP, CRIP1, CRISPLD1, CRLS1, CRNN, CROCC, CROCCP3, CRPPA, CSNK1G2, CSRNP3, CST7, CTBP2, CTCF, CTLA4, CTNNBIP1,
CTNND2, CTRC, CTSL3P, CTSS, CXCL5, CXCR4, CYB5B, CYB5R3, CYP11A1, CYP1B1, CYP2D7, CYRIB, DAB2IP, DAOA, DAPK1, DCAF4, DCAF4L2, DCHS2, DCP2, DCT, DCTN6, DDAH1, DDB2, DDIT3, DDO,
DDX20, DDX5, DEFB116, DEFB118, DEGS1, DGCR6L, DGKD, DGUOK, DHRS4L2, DHX35, DIO2, DIO3OS, DIRAS2, DISC2, DKKL1, DLX2, DLX4, DMXL2, DNAAF5, DNAH5, DNAH9, DNAJB6, DNAJC9, DNLZ, DOCK10,
DOCK5, DOK7, DONSON, DPF3, DPYSL2, DPYSL3, DSC1, DSG2, DSTN, DTNB, DTX2, DTX4, DUSP23, DUSP5P1, DUSP8, DYNC1H1, DYNC1I1, DYNC2H1, DYNC2I2, DYNLL1, DYRK1B, DYRK2, DYRK3, E2F2, E2F3,
EAPP, ECT2, ECT2L, EDN2, EDNRB, EEA1, EEF2K, EFEMP2, EFNA3, EFNA4, EFNB2, EGFLAM, EGFR, EGLN2, EGLN3, EHF, EIF3E, EIF4E3, EIF5A, ELF1, ELF2, ELF3, ELL, EMP1, ENDOD1,
ENO1, ENO3, ENPP2, ENTPD2, ENTREP1, EPHA2, EPHA6, EPHB3, EPHX1, EPN2, EPS8L2, EPS8L3, ERCC5, ERICH6, ERO1A, ESR2, ESRP2, ETAA1, ETS2, ETV3, ETV4, EVPL, EXD2, EXOSC10, EXT1,
EYA1, EYA2, EYA4, FA2H, FAABTP, FAAH, FABP12, FAIM, FAM120AOS, FAM124B, FAM133B, FAM153B, FAM161A, FAM171A1, FAM171B, FAM238C, FAM27C, FAM53A, FAM76A, FAM81B, FAM86B1, FAM86B2, FAM86DP, FAR2, FARP2,
FARS2, FBH1, FBRS, FBRSL1, FBXL2, FBXL3, FBXL7, FBXO7, FBXW10B, FCGR1A, FCHO2, FDPS, FERMT1, FGD3, FGF12, FGF14, FHDC1, FLNA, FLNB, FLRT3, FMO9P, FN1, FNBP1L, FOSL1, FOSL2,
FOXB2, FOXD1, FOXD4L3, FOXD4L5, FOXE1, FOXJ1, FOXK1, FOXL2, FOXN2, FOXP4, FREM3, FRG1, FRG1BP, FSCN1, FSTL3, FTL, FUT1, FUT4, FUT8, FXR1, FXYD3, FYN, FZD5, FZD6, FZD7,
GADD45A, GADL1, GALNT11, GALNT2, GALNT5, GAP43, GARNL3, GARS1, GAS1, GAS2L1, GASK1B, GATA4, GATA6, GATAD2A, GBX2, GCNT1, GCOM1, GDAP1, GDPD2, GET4, GFI1, GGA1, GGA2, GGNBP2, GGTLC1,
GINS4, GIPC1, GLI4, GLIS2, GMFB, GNAI3, GNAQ, GNE, GNPNAT1, GNS, GOLGA1, GOLPH3, GOLT1A, GPBP1, GPC5, GPC6, GPCPD1, GPHRB, GPR132, GPR135, GPR141, GPR149, GPR156, GPR157, GPR161,
GPR171, GPR183, GPR37L1, GPR52, GPSM1, GRAP, GRAPL, GREM2, GRHL2, GRIA1, GRIN3A, GRK6, GSDMA, GSDMC, GSE1, GSK3A, GTF2A1L, GTF2E2, GTF2H1, GTF2H2B, GTF2IRD1, GYG1, GYPC, GZF1, H2BC11,
H2BC6, H2BW2, HAAO, HAR1A, HAS2, HAS2-AS1, HDAC4, HDAC7, HDAC8, HDDC2, HEATR5A, HEPHL1, HERC2P4, HES2, HEXIM1, HFM1, HGFAC, HHLA1, HIGD2A, HIP1R, HIVEP1, HJV, HK2, HLA-E, HLA-G,
HLF, HMCN1, HMG20B, HMGCS2, HNRNPK, HNRNPR, HORMAD2, HOXB9, HOXC11, HOXC13, HS3ST6, HSD17B12, HSD17B3, HSP90B3P, HSPE1, HSPG2, HUWE1, ID1, ID2, IDH1, IER2, IER5, IER5L, IFI6, IFNAR2,
IFRD1, IGF2BP1, IGF2BP3, IGFBP2, IGFLR1, IGSF3, IGSF9, IL12A, IL15, IL1B, IL20RA, IMPACT, INAFM1, INF2, INPP4B, INSIG1, INSM1, INTS4P1, INTS4P2, IPO5, IQCJ, IQGAP3, IREB2, IRF2BP2, IRF4,
IRS2, IRX4, IRX5, ISM1, ISM2, ITCH, ITGA3, ITGA6, ITGA8, ITGAL, ITGB1BP1, ITGB4, ITGB8, ITGBL1, ITPA, ITPK1-AS1, ITPKC, ITPR1, IZUMO1R, JAK2, JAKMIP2, JPH2, JRKL, JUN, JUND,
JUP, KALRN, KATNA1, KBTBD2, KBTBD8, KCNA5, KCNC4, KCNE3, KCNH3, KCNH5, KCNH8, KCNIP1, KCNJ2, KCNJ6, KCNK2, KCNK5, KCNK6, KCNN3, KCNQ2, KCNU1, KCNV1, KCTD1, KCTD15, KCTD21, KDM3A,
KDM5A, KDM6B, KIF12, KIF13B, KIF26A, KIF26B, KIFC2, KIRREL1, KITLG, KLF12, KLF13, KLF2, KLF3-AS1, KLF9, KLHL1, KLHL14, KLHL26, KMT2A, KMT2E-AS1, KNG1, KNTC1, KPNA7, KPNB1, KRT15, KRT18,
KRT42P, KRT8, KRT80, KRT81, LALBA, LAMA3, LAMA5, LAMB3, LAMC2, LAMP1, LAPTM4B, LARGE1, LARP1, LATS2, LCE2A, LCLAT1, LDAF1, LDHAL6A, LENG9, LEP, LFNG, LGALS3, LIG4, LIMK2, LINC00051,
LINC01512, LINC01816, LLGL2, LMNA, LMNB1, LMO7, LMTK3, LMX1B, LNPEP, LPA, LPP, LRATD1, LRCH3, LRFN3, LRFN4, LRIG1, LRP11, LRP3, LRP5, LRRC28, LRRC37A3, LRRC37A4P, LRRCC1, LRRFIP1, LRRK1,
LRRN2, LRRN3, LRSAM1, LRTM2, LSAMP, LSM14A, LTBP4, LUM, LY6G5C, LYPD6B, LYZL2, MAEL, MAF, MALAT1, MAN2B2, MAN2C1, MAP1LC3C, MAP4K4, MAPK10, MAPK11, MAPK13, MAPK3, MAST1, MAT2B, MAX,
MAZ, MBD6, MBOAT1, MBOAT7, MC3R, MCAT, MCF2L2, MCFD2, MCTP1, MDFI, MDFIC, MDM2, MECOM, MECR, MED10, MED13, MEF2C, MEGF11, MEOX2, MEP1B, METAP1D, METRNL, MFGE8, MGAT1, MGAT3,
MGAT5B, MGST3, MIA2, MIAT, MIB1, MICAL2, MICALL1, MIDN, MIER3, MIGA2, MIIP, MIMT1, MIR1-2, MIR1225, MIR124-2, MIR1281, MIR133A2, MIR135A2, MIR138-1, MIR148A, MIR17HG, MIR183, MIR194-2, MIR1976, MIR199B,
MIR200B, MIR200C, MIR203A, MIR2053, MIR21, MIR23B, MIR26A1, MIR26B, MIR302F, MIR30D, MIR365A, MIR548H3, MIR548I3, MIR595, MIR622, MIR642A, MIR647, MIR661, MIR663A, MIR663B, MIR944, MIRLET7A1, MIRLET7A3, MKRN1, MLLT10,
MLLT6, MMP2, MMP23B, MMP28, MND1, MNT, MNX1, MOBP, MORC3, MORF4, MORN3, MPHOSPH9, MPPED2, MPRIP, MPST, MRPL3, MRPL37, MRPL38, MRPL45, MRPL48, MRPL55, MRPS10, MRPS18A, MRPS28, MSH5,
MSR1, MSTO1, MSX2, MTA3, MTCH2, MTDH, MTF1, MTFR2, MTHFD1L, MTHFR, MTIF3, MTMR2, MTMR4, MTNR1B, MUC1, MUC13, MVB12B, MVP, MYADM, MYB, MYCBP2, MYCT1, MYEOV, MYH10, MYH14,
MYL11, MYL12B, MYO19, MYO1D, MYRIP, MZT2B, NAALADL2, NADK, NAGK, NAGLU, NAGS, NALF1, NANS, NAPEPLD, NAT2, NAT8B, NBEAP1, NBPF14, NBPF6, NCF1, NCOR2, NCS1, NDRG1, NDST1, NDUFB4,
NEAT1, NECAB1, NEFH, NEFM, NEK7, NELFB, NEMF, NEMP2, NFE2, NFE2L1, NFKB2, NFKBIZ, NHLRC2, NHSL3, NIBAN1, NIBAN2, NIFK, NIPAL2, NIPBL, NLN, NMD3, NME2, NME2P1, NME7, NME9,
NMNAT2, NOC4L, NOLC1, NOMO3, NOP56, NOSIP, NOTCH1, NOTCH2NLA, NOTCH3, NPAS3, NPBWR1, NPHP3, NPHS1, NPNT, NPRL3, NPVF, NPW, NPY, NPY4R, NQO1, NR1D1, NR1I2, NR2C1, NR2F2, NR3C1,
NRAS, NRP2, NSL1, NSUN6, NT5C, NT5E, NTF3, NTSR2, NUCKS1, NUDT12, NUDT16, NUDT4, NXNL2, ODAD1, OLIG3, ONECUT3, OPA3, OPTN, OR10J3, OR13C9, OR13F1, OR1D5, OR1L4, OR2A5, OR2K2,
OR4A47, OR4D10, OR4D9, OR4E2, OR4F5, OR4Q3, OR5H6, OR6B3, OR6S1, OR7E156P, OR9A2, ORAI1, ORC2, OSBP, OSBPL2, OSGIN2, OSMR, OSTCP1, OTOS, OVOL2, OXGR1, OXR1, OXSR1, P2RY1, P2RY2,
P3H4, PA2G4, PA2G4P4, PACS1, PACS2, PAFAH1B1, PAIP2B, PALLD, PAQR5, PAQR6, PARD3B, PARD6B, PCCA, PCDH1, PCDH10, PCDH18, PCDH20, PCDH9, PCDHB1, PCGF3, PCM1, PCMTD2, PCNT, PCSK5, PCSK6,
PDCD6IP, PDE1C, PDGFA, PDK4, PDLIM2, PDP1, PDZK1P1, PDZRN3, PEBP1, PEF1, PENK, PEPD, PER3, PEX10, PEX5L, PFKFB3, PGA5, PGC, PGPEP1L, PGR, PGS1, PHACTR1, PHF12, PHF13, PHF19,
PHF2, PHF21A, PHF24, PHKG2, PHYKPL, PI15, PICALM, PID1, PIGK, PIK3C2B, PIK3CA, PIK3R1, PIM3, PIP4K2B, PIP4P1, PIP5K1C, PIPSL, PISD, PITX2, PKM, PKP1, PLAAT1, PLAAT2, PLAUR, PLCB4,
PLCL2, PLCXD1, PLEKHB1, PLEKHF2, PLEKHG6, PLEKHG7, PLEKHH3, PLEKHM3, PLEKHO2, PLG, PLP2, PLPP1, PLSCR5, PLXNA2, PMCHL1, PMF1, PMM1, PMS2P11, PNKD, PNMA1, PNOC, PNPLA8, PNPO, POF1B, POFUT1,
POFUT2, POLE4, POLR1F, POLR2E, POLR2H, POLR2J, POLR2J2, POLR2J3, POM121L12, POM121L8P, POMZP3, POTEH, POTEM, POU4F1, POU6F2, PPARGC1B, PPFIA2, PPFIBP2, PPIAL4D, PPIAL4E, PPL, PPP1R15A, PPP1R15B, PPP1R3E, PPP2R2A,
PPP4R3A, PPT1, PRDM16, PRDM6, PRDM9, PRDX1, PRICKLE2, PRIMA1, PRKAB2, PRKCZ, PRKD1, PRKRIP1, PRL, PRMT1, PRMT2, PRMT8, PRNP, PROKR1, PROKR2, PRPF8, PRPH, PRPS1L1, PRR12, PRR15, PRR19,
PRR20D, PRR5-ARHGAP8, PRRC2C, PRSS1, PRSS38, PRSS8, PSAPL1, PSAT1, PSMD14, PSMF1, PSMG4, PTBP3, PTF1A, PTGES3, PTK6, PTMA, PTN, PTP4A2, PTPMT1, PTPN1, PTPRU, PTTG1IP, PTTG2, PXDNL, PXMP4,
QTGAL, R3HDML, RAB10, RAB11FIP1, RAB1A, RAB20, RAB33B, RAB35, RAB5B, RAB6C, RABEP2, RABGAP1, RAD18, RAD9B, RAI14, RALB, RALBP1, RALGDS, RALYL, RAN, RAPGEF4, RARB, RARG, RASA2, RASAL1,
RASEF, RBBP6, RBL1, RBM15, RBM26, RBM39, RBM44, RBM47, RBMS1, RCE1, RCN2, REG1A, REL, RELN, REXO1, RFPL2, RGPD6, RGS17, RGS2, RGS6, RHEBL1, RHPN2, RIC3, RIGI, RIOK2,
RIPK4, RIPOR3, RNASE4, RNF187, RNF19B, RNF208, RNF32, RNH1, ROBO2, ROCK2, RORB, RPL10, RPL13AP20, RPL27A, RPL41, RPL7, RPN1, RPP40, RPPH1, RPS10P7, RPS14, RPS26P11, RPS3, RPS6KA1, RRAS,
RREB1, RRM2B, RRN3, RSAD2, RSPH3, RSPO2, RTN4, RTP3, RTTN, RUFY1, RUMY4, RXFP3, RXRA, RYR1, S100A10, S100A11, S100A16, S100A2, S100A6, SACK1E, SACK1H, SAMD13, SAMD4B, SAMD5, SAP30,
SAP30BP, SATB1, SBF1, SBNO1, SCAF11, SCARNA9, SCEL, SCFD1, SCN11A, SCNN1B, SDC4, SDHAP2, SEC14L1, SEC61A1, SEL1L2, SEMA4B, SEMA6A, SEMA6B, SENP5, SENP7, SERTAD1, SERTAD2, SERTAD3, SESN3, SETD1A,
SETMAR, SF3B5, SFN, SFRP4, SGCD, SGSM3, SH2B1, SH2B2, SH2B3, SH2D3A, SH2D3C, SH3GL1, SH3YL1, SHANK2, SHLD2P3, SHQ1, SIAH2, SIM2, SIN3A, SIRT5, SIX5, SKIL, SKOR1, SLA, SLC12A7,
SLC15A1, SLC15A4, SLC16A5, SLC1A4, SLC22A2, SLC23A2, SLC25A16, SLC25A24, SLC25A29, SLC25A33, SLC25A34, SLC25A36, SLC26A7, SLC27A4, SLC28A1, SLC28A3, SLC2A1, SLC2A4, SLC30A8, SLC35B4, SLC35F3, SLC38A2, SLC39A1, SLC39A14, SLC3A2,
SLC46A3, SLC49A4, SLC4A11, SLC50A1, SLC5A7, SLC6A10P, SLC6A19, SLC7A14, SLC7A5, SLC7A5P2, SLC8A1, SLC9A2, SLC9A4, SLC9A8, SLCO1C1, SLCO2B1, SLCO3A1, SLCO5A1, SLITRK1, SLPI, SMAD1, SMAD3, SMAD6, SMARCA4, SMC2,
SMO, SMOC2, SMTNL2, SNAPIN, SNAR-I, SNHG12, SNORA14B, SNORA70C, SNORD119, SNORD17, SNORD56B, SNX16, SNX29P2, SNX9, SOCS1, SOCS3, SORBS3, SORCS2, SORL1, SORT1, SOWAHC, SOX11, SOX14, SOX2, SOX2-OT,
SOX4, SP1, SP3, SP4, SPACA6, SPAG4, SPAG9, SPARC, SPAST, SPATA16, SPATA2L, SPATA9, SPECC1L, SPEN, SPINK5, SPIRE2, SPNS2, SPON1, SPPL3, SPRY3, SPSB1, SPTAN1, SPTBN1, SRC, SRCAP,
SRCIN1, SREBF2, SREK1, SRI, SRL, SRPRB, SRR, SRSF3, SSBP2, SSC4D, ST14, ST18, ST3GAL5, ST3GAL6, STAC, STARD4, STC1, STEAP4, STIP1, STK40, STRA8, STRIP2, STX16, STX18, STXBP3,
STXBP6, SUCLG2, SUMO1P1, SUPT16H, SUSD1, SV2C, SVIL, SVIP, SYBU, SYK, SYN2, SYNC, SYNE1, SYNJ2, SYNRG, SYPL1, SYT1, SYT17, SYT7, TAB2, TAC1, TACC2, TACR1, TADA1, TADA2A,
TAFA2, TAOK3, TARM1, TAX1BP1, TAX1BP3, TBC1D16, TBC1D2, TBC1D22A, TBC1D3B, TBC1D3F, TBX20, TCF3, TCF7L1, TCF7L2, TCL1A, TCP11, TENM2, TENT4A, TENT5B, TENT5C, TEP1, TEX47, TF, TFB1M, TFG,
TGFA, TGM2, TH, THAP4, THEMIS, THNSL1, THOC3, THRAP3, TIAM2, TIMP2, TJP2, TJP3, TLE2, TLE4, TM4SF4, TM9SF2, TMBIM1, TMBIM6, TMCC1, TMED1, TMEM100, TMEM102, TMEM126B, TMEM154, TMEM161B,
TMEM164, TMEM165, TMEM170B, TMEM18, TMEM182, TMEM191A, TMEM200B, TMEM222, TMEM44, TMEM50B, TMEM52, TMEM53, TMEM74, TMPRSS3, TMPRSS5, TMTC2, TNFRSF19, TNFRSF1A, TNFRSF4, TNFSF13B, TNIP1, TNK2, TNRC18, TNS1, TNS3,
TOB1, TP53TG3B, TP63, TPBG, TPCN2, TPD52, TPM3, TPP2, TPRG1, TPRXL, TRAF3, TRAF4, TRAK1, TRAPPC9, TRAT1, TRHR, TRIM2, TRIM31, TRIM36, TRIM41, TRIM42, TRIM55, TRIM69, TRIP10, TRMT11,
TRPC6, TRPS1, TSC22D2, TSC22D4, TSEN2, TSHZ2, TSPAN15, TSPYL5, TTBK2, TTC14, TTC4, TTC9, TTF2, TTLL1, TTLL5, TUBA1C, TUBB, TUBB2A, TUBE1, TUBGCP2, TUG1, TUSC7, TWIST1, TXN, TXNDC11,
TXNIP, TXNRD1, TYR, UACA, UBAC1, UBALD2, UBC, UBE2MP1, UBE2U, UBP1, UBQLNL, UBXN2B, UCKL1, UCP1, UEVLD, UGCG, UGGT2, UHRF2, ULK4, UMPS, UNC13B, UNC45B, UNC5B, UNC5CL, UPF3A,
UPK1B, UPK3A, UPP2, URB2, USE1, USP10, USP31, USP32, USP43, USP6NL, UST, UTP14A, UVRAG, VAMP1, VAMP3, VANGL1, VASP, VAV2, VCL, VDAC1, VENTXP7, VEPH1, VIM, VIPR1, VOPP1,
VSIG10L, VSNL1, VWA3B, VWC2, WASF2, WDFY2, WDR12, WDR18, WDR24, WDR5, WDR74, WDSUB1, WIPI1, WIZ, WNT2B, WSB1, WWC1, XKR4, XPA, XPO1, XRCC3, YWHAZ, YY1, ZBED4, ZBTB2,
ZBTB3, ZBTB35, ZBTB37, ZBTB45, ZBTB7A, ZBTB7B, ZC3H4, ZCCHC7, ZCWPW1, ZDHHC14, ZEB2, ZFP36, ZFP36L1, ZFP36L2, ZIC4, ZMYM6, ZNF133, ZNF148, ZNF169, ZNF184, ZNF217, ZNF280B, ZNF287, ZNF321P, ZNF335,
ZNF33A, ZNF33B, ZNF367, ZNF385D, ZNF397, ZNF407, ZNF438, ZNF536, ZNF542P, ZNF575, ZNF576, ZNF621, ZNF629, ZNF652, ZNF681, ZNF689, ZNF703, ZNF706, ZNF707, ZNF727, ZNF735, ZNF74, ZNF750, ZNF761, ZNF764,
ZNF8, ZNF835, ZNF860, ZNHIT2, ZNRF4, ZP3, ZPLD1, ZSCAN20, ZSWIM2, ZSWIM6
